# NONHSAG005989

Organism: Homo sapiens
Source: miEAA, NPInter mature

microRNAs (11):
- hsa-miR-103a-2-5p
- hsa-miR-219a-5p
- hsa-miR-31-5p
- hsa-miR-195-3p
- hsa-miR-495-3p
- hsa-miR-5688
- hsa-miR-454-3p
- hsa-miR-16-1-3p
- hsa-miR-424-5p
- hsa-miR-15b-5p
- hsa-miR-497-3p
